# DICLOXACILLIN SODIUM

Organism: Homo sapiens
Source: Probes & Drugs

Targets (8):
- AMPC: biochemical pActivity 5.7
- MECA: inhibitor; drug target
- PBP2: inhibitor; drug target
- PBP4: inhibitor; drug target
- PBPA: inhibitor; drug target
- PBPF: inhibitor; drug target
- SLCO1B1 (solute carrier organic anion transporter family member 1B1): cellular pActivity 6.3
- SLCO1B3 (solute carrier organic anion transporter family member 1B3): cellular pActivity 5.76
